# MutSalpha complex

Organism: Saccharomyces cerevisiae S288C
Source: Gene Ontology annotations
Aspect: cellular component
Evidence codes: IBA biological aspect of ancestor; IPI physical interaction

A heterodimer involved in the recognition and repair of base-base and small insertion/deletion mismatches. In human the complex consists of two subunits, MSH2 and MSH6.

Genes annotated directly (2):
- MSH2 (mismatch repair ATPase MSH2): part of, IPI PMID:8816473; IPI with MSH6 PMID:8816473; IBA
- MSH6 (mismatch repair ATPase MSH6): part of, IPI PMID:8816473; IPI with MSH2 PMID:8816473; IBA

Identifier: GO:0032301
Synonyms: MSH2/MSH6 complex
Parent terms: is a mismatch repair complex; is a nuclear protein-containing complex
